IGF1R (insulin like growth factor 1 receptor)
Homo sapiens, KEA3, GTEx.coexp library

Content: genes co-expressed with the kinase across GTEx samples

Co-expressed genes (300):
GK5, WTIP, DSTN, ACP6, PLXNB1, MAGED2, SMAD4, SYF2, NAV2, ZNF662, SCUBE3, ZNF496, NFATC4, UBE2H, ECE1, FHL5, TASP1, FOXC1, PDGFC, WWC3, LRIG3, BCOR, PRDM6, ATP10D, RAB34,
COL18A1, TRIM33, ARMCX5, DVL3, TNS1, RNF217, MEGF6, MIB1, FOXC2, XAB2, GLG1, FBLIM1, ZNF618, GATAD1, PCDHB7, RYK, MPHOSPH8, RBL2, PHF2, HAUS7, NOTCH2, MED23, MIPOL1, NFAT5, SEC31A,
RNF180, CYTH2, PLS3, NOTCH3, ATL3, ZFAND1, LUC7L2, SPICE1, FZD1, ZNF333, ACADL, TTC17, ANTXR1, ANKRA2, ZNF345, MON2, MSANTD2, KANSL1, NXNL2, KMT2E, NPHP3, TULP3, LINC00670, NBEAL1, MYO1D,
CLN5, TRIM4, AEBP2, YAP1, ADAMTS9-AS2, ST7-AS1, CCDC102A, AKT3, FMOD, TTC28, CCDC8, PCDHB13, CDC50B, EVC, COL8A2, KMT2A, COL14A1, TTC14, ANKHD1, WBP1, AFF4, CNTN4, SMARCC2, ZKSCAN8, LINC02398,
WDR19, POFUT2, BTBD7, TMCO4, KATNIP, MYLIP, SLC37A3, PHIP, UBE2Q2P1, PRDM16, TCTN2, TUG1, RSF1, CREB3L2, MAML1, ITGA3, CASP12, TRABD2B, N4BP2L2, CPQ, ATF7, TRIM52, PAWR, CALCOCO1, TMED4,
MARVELD1, ARID4B, BCAM, LENG8-AS1, MBTPS1, GOLGA8R, JAG1, PIAS3, RNPC3, PACSIN2, PKD2, CHD6, SMAD9, KHNYN, SAV1, CCNI, SENP6, LINC01359, ACTA2, HGSNAT, WDR6, NHS, SEC63, PRDM5, CRTC3,
LINC01278, ZNF512, ZNF704, PLA2R1, CREBRF, LAMB2, FLNA, NUMA1, BET1L, ZNF665, ZNF300, ACTN4, EIF3L, LURAP1, CEP95, BICRAL, KANSL1L, TWSG1, C1QTNF7, EEF1AKMT3, WWP2, AHSA2P, AMIGO2, SCARF2, KIZ,
MED13L, ZNF83, ZNF250, PCDHB11, CYBRD1, ATP8B2, TMEM248, FTX, PHF3, FOXP4, JAK2, ZFC3H1, ID4, GFOD3P, ARMCX4, PTPN21, TNRC18, THBS3, KLF3-AS1, ZNF384, LAMA5, ZNF33B, ARHGEF17, RPL32P3, UNC45A,
HTR1B, PRSS23, ARHGEF28, RGS5, SPEN, ARFGAP3, EPC2, PTTG1IP, RAD51-AS1, CREBZF, ITGB3, GPR107, GLT8D2, SNX33, DHX40, DZIP1L, SENP7, TAF1, ZNF136, ZNF362, GOLGB1, IGFBP7, ZFHX3, SIN3A, ZBED5,
LINC00316, OCA2, TLN1, NIPBL, CTDSP2, SMURF1, ITFG2, MAN2B2, LDLRAD2, FGF13-AS1, BMPR1A, LINC00472, STIMATE, VPS54, TC2N, LTBP1, MTR, JADE1, SORBS2, SLC12A4, MCAM, ROR1, CTTN, SLC25A21-AS1, LTBP3,
SETBP1, TBXA2R, NXF1, ZNF514, ZBTB4, PHC3, RPS6KA6, HECTD2, VPS13B, WWTR1-AS1, ZNF559, DIDO1, LZTS2, RUSF1, ZDHHC1, EOLA1-DT, FHIP2B, NSUN7, EVC2, DVL2, ZNF791, KCTD10, PCDHB9, CTBP2, ZNF577,
CREBBP, P2RX1, NOP53, CPED1, SUSD5, ARID1B, PELI2, TIMP2, NTF3, TAGLN, VGLL4, POLI, LOXL1-AS1, NPNT, NFRKB, CTPS2, CENPC, GULP1, UGGT2, EOLA2-DT, SETD1B, SDC2, SDK1, SIX5, IGFBPL1
